MED16 (Homo sapiens): relations recorded in curated interaction databases

MED16 interacts with ACAD11 (BioGRID) [PMID 24981860]; ACVR1 (BioGRID) [PMID 26186194]; AR (BioGRID) [PMID 33640491]; ATAD3B (BioGRID) [PMID 24981860]; ATG16L1 (BioGRID) [PMID 30196744]; AURKA (IntAct/BioGRID) [PMID 26496610]; BAG2 (BioGRID) [PMID 33961781]; BRD4 (BioGRID) [PMID 30554943, 32416067, 33567268]; CBX4 (HPRD) [PMID 15175163]; CCNC (IntAct/DIP/BioGRID/HPRD) [PMID 15175163, 17132730, 24981860, 26186194, 28514442, 33961781]; CCNH (IntAct) [PMID 33707221]; CDC5L (IntAct) [PMID 20467437]; CDK11B (HPRD) [PMID 15175163]; CDK19 (IntAct/BioGRID) [PMID 15175163, 22939629, 23602568, 24981860, 26186194, 28514442 and 2 more]; CDK7 (IntAct) [PMID 33707221]; CDK8 (IntAct/DIP/BioGRID/HPRD) [PMID 10198638, 10882111, 11867769, 15175163, 20098423, 23602568 and 7 more]; CEBPE (IntAct/BioGRID) [PMID 20211142]; CIB2 (BioGRID) [PMID 33961781]; CTDP1 (BioGRID) [PMID 16239144]; DNAJC7 (IntAct/BioGRID) [PMID 28514442, 33961781]; DPF2 (BioGRID) [PMID 28533407]; EFNB2 (BioGRID) [PMID 26186194]; EMC2 (IntAct/BioGRID) [PMID 26496610]; EPAS1 (BioGRID) [PMID 23275444]; ERCC2 (IntAct) [PMID 33707221].
MED16 interacts with ERCC3 (IntAct) [PMID 33707221]; ESR1 (IntAct/BioGRID) [PMID 11867769, 31527615]; ESR2 (IntAct/BioGRID) [PMID 11867769, 21182203, 29509190]; FBXL19 (BioGRID) [PMID 33961781]; FBXW7 (BioGRID) [PMID 23322298, 25720964]; FOSL2 (IntAct/BioGRID) [PMID 26496610]; GAK (BioGRID) [PMID 36736316]; GATA1 (IntAct/DIP) [PMID 17132730]; GTF2A1 (IntAct) [PMID 33707221]; GTF2A2 (IntAct) [PMID 33707221]; GTF2B (IntAct) [PMID 33707221]; GTF2E1 (IntAct) [PMID 33707221]; GTF2E2 (IntAct) [PMID 33707221]; GTF2F1 (IntAct) [PMID 33707221]; GTF2F2 (IntAct) [PMID 33707221]; GTF2H1 (IntAct) [PMID 33707221]; GTF2H2 (IntAct) [PMID 33707221]; GTF2H3 (IntAct) [PMID 33707221]; GTF2H4 (IntAct) [PMID 33707221]; GTF2H5 (IntAct) [PMID 33707221]; H3C1 (BioGRID) [PMID 19410544]; H3C10 (BioGRID) [PMID 19410544]; H3C11 (BioGRID) [PMID 19410544]; H3C12 (BioGRID) [PMID 19410544]; H3C2 (BioGRID) [PMID 19410544].
MED16 interacts with H3C3 (BioGRID) [PMID 19410544]; H3C4 (BioGRID) [PMID 19410544]; H3C6 (BioGRID) [PMID 19410544]; H3C7 (BioGRID) [PMID 19410544]; H3C8 (BioGRID) [PMID 19410544]; HECW2 (BioGRID) [PMID 24163370]; HNF4A (BioGRID) [PMID 12101254]; HNRNPD (BioGRID) [PMID 26318153]; HNRNPH1 (BioGRID) [PMID 26760575]; IMMP2L (IntAct/BioGRID) [PMID 31617661]; KAT2A (IntAct/BioGRID) [PMID 17967894, 18418385]; LZTR1 (IntAct/BioGRID) [PMID 20211142]; MED1 (IntAct/DIP/BioGRID/HPRD) [PMID 15175163, 15989967, 17132730, 17967894, 18418385, 20098423 and 7 more]; MED10 (IntAct/BioGRID) [PMID 10882111, 14576168, 15175163, 15989967, 24882805, 24981860 and 4 more]; MED11 (IntAct/BioGRID/HPRD) [PMID 15175163, 22939629, 24882805, 24981860, 26344197, 33707221 and 1 more]; MED12 (IntAct/DIP/BioGRID/HPRD) [PMID 15175163, 18418385, 20098423, 20133760, 22939629, 24981860 and 3 more]; MED12L (BioGRID) [PMID 24981860]; MED13 (IntAct/DIP/BioGRID/HPRD) [PMID 15175163, 18418385, 20098423, 22939629, 24981860, 26344197 and 1 more]; MED13L (IntAct/BioGRID) [PMID 15175163, 24981860, 26344197]; MED14 (IntAct/DIP/BioGRID/HPRD) [PMID 15175163, 18418385, 20098423, 22939629, 24882805, 24981860 and 3 more]; MED15 (IntAct/DIP/BioGRID/HPRD) [PMID 14657022, 15175163, 20098423, 24882805, 24981860, 26344197 and 1 more]; MED17 (IntAct/DIP/BioGRID/HPRD) [PMID 15175163, 17132730, 18418385, 20098423, 24882805, 24981860 and 4 more]; MED18 (IntAct/BioGRID/HPRD) [PMID 15175163, 20133760, 22939629, 24882805, 24981860, 26344197 and 4 more]; MED19 (IntAct/DIP/BioGRID/HPRD) [PMID 14576168, 15175163, 17132730, 21729782, 24882805, 24981860 and 6 more]; MED20 (IntAct/BioGRID/HPRD) [PMID 15175163, 24882805, 24981860, 25281560, 33707221, 33961781 and 1 more].
MED16 interacts with MED21 (IntAct/DIP/BioGRID/HPRD) [PMID 15175163, 17132730, 22939629, 24882805, 24981860, 28514442 and 3 more]; MED22 (IntAct/BioGRID/HPRD) [PMID 15175163, 24882805, 24981860, 33707221, 33961781, 35271311]; MED23 (IntAct/DIP/BioGRID/HPRD) [PMID 15175163, 18418385, 20098423, 24882805, 24981860, 25281560 and 2 more]; MED24 (IntAct/DIP/BioGRID/HPRD) [PMID 15175163, 18418385, 20098423, 22939629, 24882805, 24981860 and 3 more]; MED25 (IntAct/DIP/BioGRID/HPRD) [PMID 14657022, 15175163, 20098423, 24882805, 25792360, 33707221 and 1 more]; MED26 (IntAct/DIP/BioGRID/HPRD) [PMID 15175163, 20098423, 21729782, 24882805, 24981860]; MED27 (IntAct/BioGRID) [PMID 15175163, 24882805, 24981860, 26344197, 33707221, 35271311]; MED28 (IntAct/BioGRID/HPRD) [PMID 15175163, 20133760, 24882805, 24981860, 33707221, 33961781 and 1 more]; MED29 (IntAct/BioGRID/HPRD) [PMID 15175163, 22939629, 24882805, 24981860, 26344197, 33707221 and 2 more]; MED30 (IntAct/BioGRID/HPRD) [PMID 15175163, 15989967, 24882805, 24981860, 33707221]; MED31 (IntAct/BioGRID/HPRD) [PMID 15175163, 24882805, 24981860, 33707221, 35271311]; MED4 (IntAct/BioGRID/HPRD) [PMID 15175163, 22939629, 24882805, 24981860, 25281560, 26344197 and 3 more]; MED6 (IntAct/BioGRID/HPRD) [PMID 15175163, 24882805, 24981860, 26344197, 33707221, 35271311]; MED7 (IntAct/BioGRID/HPRD) [PMID 15175163, 24882805, 24981860, 26186194, 28514442, 33707221 and 1 more]; MED8 (IntAct/BioGRID/HPRD) [PMID 15175163, 22939629, 24882805, 24981860, 26344197, 33707221 and 1 more]; MED9 (IntAct/BioGRID/HPRD) [PMID 14638676, 15175163, 22939629, 24882805, 24981860, 33707221 and 1 more]; MNAT1 (IntAct) [PMID 33707221]; MYC (BioGRID) [PMID 17967894]; MYO1C (IntAct/BioGRID) [PMID 26496610]; NTRK1 (BioGRID) [PMID 25921289]; NUDCD1 (IntAct) [PMID 29021621]; OPALIN (BioGRID) [PMID 33961781]; PLEKHA4 (BioGRID) [PMID 31091453]; POLR2A (IntAct) [PMID 33707221]; POLR2B (IntAct/BioGRID) [PMID 33707221, 35271311].
MED16 interacts with POLR2C (IntAct) [PMID 33707221]; POLR2D (IntAct) [PMID 33707221]; POLR2E (IntAct) [PMID 33707221]; POLR2F (IntAct) [PMID 33707221]; POLR2G (IntAct/BioGRID) [PMID 26496610, 33707221]; POLR2H (IntAct) [PMID 33707221]; POLR2I (IntAct) [PMID 33707221]; POLR2J (IntAct) [PMID 33707221]; POLR2K (IntAct) [PMID 33707221]; POLR2L (IntAct) [PMID 33707221]; PPARGC1A (BioGRID) [PMID 14636573]; QKI (BioGRID) [PMID 20133760]; RAF1 (IntAct) [PMID 37045861]; RALY (BioGRID) [PMID 22939629]; RIGI (BioGRID) [PMID 32513696]; RNF4 (BioGRID) [PMID 29180619]; RUNX1 (BioGRID) [PMID 28533407]; SIRT6 (BioGRID) [PMID 34244565]; SMAD1 (BioGRID) [PMID 27703004]; SMAD2 (BioGRID) [PMID 27703004]; SMAD3 (BioGRID) [PMID 27703004]; STN1 (BioGRID) [PMID 20133760]; SUPT3H (BioGRID) [PMID 17967894]; SUPT7L (BioGRID) [PMID 17967894]; TACC2 (HPRD) [PMID 15175163].
MED16 interacts with TACSTD2 (BioGRID) [PMID 33961781]; TADA2A (BioGRID) [PMID 20508642]; TBP (IntAct) [PMID 33707221]; TCL1B (BioGRID) [PMID 26186194]; THRA (BioGRID) [PMID 8710870, 10198638]; TP53 (BioGRID) [PMID 32807901]; TRRAP (IntAct/BioGRID) [PMID 18418385]; VDR (BioGRID) [PMID 10198638, 10235266]; WBP11 (BioGRID) [PMID 26344197]; XRCC3 (IntAct/BioGRID) [PMID 26496610]; ZC3H13 (BioGRID) [PMID 20133760]; ZFP36L2 (BioGRID) [PMID 29449217].
MED16 is in a complex with CCNC (CORUM) [PMID 10198638, 10882111, 11867769, 15175163]; CDK19 (CORUM) [PMID 15175163]; CDK8 (CORUM) [PMID 10198638, 10882111, 11867769, 14657022, 15175163]; EP300 (CORUM) [PMID 11867769]; ESR1 (CORUM) [PMID 11867769, 11931763]; ESR2 (CORUM) [PMID 11867769]; KAT2A (CORUM) [PMID 11931763]; MED1 (IntAct/CORUM) [PMID 8710870, 9637681, 10198638, 10235266, 10882111, 11867769 and 6 more]; MED10 (IntAct/CORUM) [PMID 10198638, 10882111, 11867769, 14576168, 14681455, 15175163 and 1 more]; MED11 (IntAct/CORUM) [PMID 14576168, 14681455, 15175163, 35725906]; MED12 (CORUM) [PMID 8710870, 9637681, 10198638, 10235266, 10882111, 11867769 and 3 more]; MED13 (CORUM) [PMID 9637681, 10198638, 10235266, 10882111, 11867769, 11931763 and 3 more]; MED13L (CORUM) [PMID 14576168, 15175163]; MED14 (IntAct/CORUM) [PMID 8710870, 9637681, 10198638, 10235266, 10882111, 11867769 and 7 more]; MED15 (IntAct/CORUM) [PMID 14576168, 14657022, 14681455, 15175162, 15175163, 35725906]; MED17 (IntAct/CORUM) [PMID 8710870, 9637681, 10198638, 10235266, 10882111, 11867769 and 7 more]; MED18 (IntAct/CORUM) [PMID 14576168, 14681455, 15175162, 15175163, 35725906]; MED19 (IntAct/CORUM) [PMID 14576168, 14681455, 15175163, 35725906]; MED20 (IntAct/CORUM) [PMID 10882111, 11867769, 14576168, 14681455, 15175163, 35725906]; MED21 (IntAct/CORUM) [PMID 10198638, 10882111, 11867769, 14576168, 14681455, 15175163 and 1 more]; MED22 (IntAct/CORUM) [PMID 14576168, 14681455, 15175163, 35725906]; MED23 (IntAct/CORUM) [PMID 9637681, 10235266, 11867769, 11931763, 14576168, 14657022 and 4 more]; MED24 (IntAct/CORUM) [PMID 8710870, 9637681, 10198638, 10235266, 10882111, 11867769 and 6 more]; MED25 (IntAct/CORUM) [PMID 14576168, 14657022, 14681455, 15175163, 35725906]; MED26 (IntAct/CORUM) [PMID 9637681, 10235266, 14576168, 14657022, 14681455, 15175163 and 1 more].
MED16 is in a complex with MED27 (IntAct/CORUM) [PMID 10198638, 10882111, 14576168, 14681455, 15175163, 35725906]; MED28 (IntAct/CORUM) [PMID 14681455, 15175163, 35725906]; MED29 (IntAct/CORUM) [PMID 14576168, 14681455, 15175163, 35725906]; MED30 (IntAct/CORUM) [PMID 14576168, 14681455, 15175163, 35725906]; MED31 (IntAct/CORUM) [PMID 10198638, 10882111, 14576168, 14681455, 15175163, 35725906]; MED4 (IntAct/CORUM) [PMID 9637681, 10198638, 10235266, 14576168, 14681455, 15175162 and 2 more]; MED6 (IntAct/CORUM) [PMID 9637681, 10198638, 10235266, 10882111, 11867769, 14576168 and 5 more]; MED7 (IntAct/CORUM) [PMID 9637681, 10235266, 10882111, 11867769, 14576168, 14657022 and 4 more]; MED8 (IntAct/CORUM) [PMID 14576168, 14681455, 15175163, 35725906]; MED9 (IntAct/CORUM) [PMID 14681455, 15175163, 35725906]; NCOA1 (CORUM) [PMID 11867769]; OPA1 (CORUM) [PMID 14576168]; RXRB (CORUM) [PMID 9637681, 10235266]; THRA (CORUM) [PMID 8710870, 10198638]; THRAP3 (CORUM) [PMID 8710870, 10198638, 10882111]; TRRAP (CORUM) [PMID 11931763]; VDR (CORUM) [PMID 9637681, 10235266].